Organism: Homo sapiens
Source: Harmonizome dataset GO Biological Process Annotations 2015
Set type: biological process

Genes (305):
ABL1, ABL2, ADA, ADAM17, AICDA, AKAP17A, ANXA1, APC, ATP11C, ATP7A, AXL, AZI2, B2M, BANK1, BATF, BAX, BCL11A, BCL11B, BCL2, BCL3, BCL6, BLK, BLM, BLNK, BRAF,
BST2, BTK, BTN3A1, CADM1, CASP8, CBFB, CBLB, CCND3, CD151, CD180, CD1C, CD2, CD276, CD28, CD3D, CD3E, CD3G, CD4, CD40, CD40LG, CD7, CD79A, CD80, CD86, CD8A,
CD8B, CDK6, CEBPG, CHD7, CHRNA4, CHRNB2, CLCF1, CLEC4F, CLEC7A, CMTM7, CR2, CRIP3, CRTAM, CTNNB1, CTPS1, CXADR, CXCL12, CXCR4, CXCR5, DCAF1, DCLRE1C, DDOST, DLG1, DNAJA3, DOCK2,
DOCK8, DPP4, EGR1, ELF4, EOMES, ERCC1, EXO1, EXOSC3, EXOSC6, F2RL1, FADD, FKBP1A, FKBP1B, FLT3, FLT3LG, FNIP1, FOXP1, FOXP3, FUT7, FYN, FZD5, FZD7, FZD8, FZD9, GAPT,
GATA3, GIMAP1, GLI3, GPR183, HDAC4, HDAC5, HDAC9, HELLS, HHEX, HLA-E, HPRT1, HSH2D, HSPD1, ICAM1, ID2, IFNA10, IFNA14, IFNA16, IFNA17, IFNA21, IFNA4, IFNA5, IFNA6, IFNA7, IFNA8,
IFNAR1, IFNB1, IFNE, IFNG, IFNK, IFNW1, IGBP1, IKZF1, IKZF3, IL10, IL11, IL12B, IL15, IL18, IL18R1, IL2, IL21R, IL23A, IL4, IL7R, IMPDH1, IMPDH2, INS, IRF1, IRF4,
ITFG2, ITGA4, ITGAD, ITGAL, ITGAM, ITGB1, ITGB2, ITK, JAG2, JAK3, JAML, JMJD6, KIF13B, KIR3DS1, KIT, KLF6, KLRF2, LAT, LAT2, LAX1, LCK, LCP1, LEF1, LGALS1, LGALS8,
LIG4, LILRB1, LRRC8A, LY6D, LYL1, MAFB, MALT1, MEF2C, MERTK, MICA, MICB, MLH1, MPZL2, MS4A1, MSH2, MSH6, MYB, NBN, NCK1, NCK2, NCOR1, NCR1, NCSTN, NEDD4, NFAM1,
NHEJ1, NKAP, NKX2-3, NLRC3, NTRK1, ONECUT1, P2RX7, PATZ1, PAX1, PFDN1, PIK3CD, PIK3CG, PIK3R1, PKNOX1, PLCG2, PLCL2, POLM, POU1F1, POU2F2, PPP3CA, PPP3CB, PREX1, PRKCB, PRKCD, PRKDC,
PRLR, PSEN1, PSEN2, PSMB10, PTGER4, PTK2B, PTPN2, PTPN22, PTPRC, RAB27A, RAG1, RAG2, RBPJ, RC3H1, RC3H2, RELB, RHOH, RIPK2, RIPK3, RNF168, RNF8, RORA, RORC, RPL22, RPS6,
RSAD2, RUNX2, SATB1, SEMA4A, SHH, SKAP2, SLA2, SLAMF1, SLAMF7, SLC11A1, SMAD3, SOX4, SP3, SPI1, STAT5A, STAT5B, STOML2, STX11, SWAP70, TBK1, TBX21, TCF3, TCF7, TGFB1, TLR4,
TNFRSF4, TNFSF14, TNFSF18, TNFSF4, TNFSF8, TP53, TPD52, TREML2, TUSC2, TXK, TXLNA, TYRO3, ULBP1, ULBP2, ULBP3, UNC13D, VAMP2, VAMP7, VAV1, VCAM1, WAS, WNT1, WNT4, XRCC4, ZAP70,
ZBTB1, ZBTB32, ZFP36L1, ZFP36L2, ZNF683

Gene set: lymphocyte activation
A change in morphology and behavior of a lymphocyte resulting from exposure to a specific antigen, mitogen, cytokine, chemokine, cellular ligand, or soluble factor. (Gene Ontology, GO_0046649)
Link: http://amigo.geneontology.org/amigo/term/GO:0046649
